NPAS4 (neuronal PAS domain protein 4)
Homo sapiens, ChEA3 tissue library, breast

Content: genes co-expressed with the factor in samples of this tissue

Co-expressed genes (300):
SUMO2P3, OR10Q2P, OR1E1, OR1E3, KRT35, DMRTC1, CNIH2, OR51D1, TMEM59L, REM2, TARDBPP2, SUPT20HL1, IGHV3-54, AC016696.1, SLC6A18, MYO1H, TSEN15P3, RP11-12D5.3, OR10B1P, RP11-347H15.6, TOMM22P3, SYF2P1, CTBP2P3, RP11-136I13.1, RP11-113D6.3,
PRSS3P5, IFNA5, WBP1LP11, RP11-457P14.6, ZACNP1, RP11-788A1.1, JPH3, RP11-158C21.2, KRTAP9-12P, PITX3, OR10H5, RPL30P6, RPL12P40, HTR1A, FTLP16, RPL12P45, CLIC4P3, RP1-144C9.2, SDHCP1, KRTAP12-4, FKBP4P8, RP11-758I14.2, RP11-643N23.2, OR5F2P, SLC22A11,
OR7A10, RP5-1014O16.1, AC006326.3, CNN2P1, RP4-620E11.5, AC114783.1, H1-7, NAP1L4P2, SLC66A2P1, SOX21, OR7E97P, FGD2, OR2J3, RPL23AP3, RP11-350E12.5, RP11-139E19.2, KRTAP10-12, KCNV2, PPY, CHCHD4P5, IL27, RPL6P2, CD300C, OR51A5P, RP6-29D12.2,
CFL1P8, KRT3, RPL23AP83, PSMA3P1, GPHB5, OR13J1, TRGV5P, TSEN2P1, MTND4P8, CCM2L, KRT18P14, HMGN2P21, GLRA4, TEX44, OR6C75, RP11-368M16.6, PRM2, MYBPC3, TMEM38A, GEMIN8P3, LETM1P2, ACTL7A, OR52K2, GSTM2P1, OR5M3,
RP11-566K19.8, FKBP4P7, AC005255.6, RP11-832N8.1, ERVW-2, GK2, DEFT1P, RPL36AP33, RPL17P35, TRBV29OR9-2, RP11-160N1.8, RP11-320P11.1, LCN8, TRBV7-2, RP11-328P23.2, RP4-673D20.3, RPL12P18, CYCSP44, CYCSP40, STOML1, PAICSP2, PRM3, SCN2B, CDH16, RP11-216M21.8,
PHOX2A, ASIP, C20orf202, RP11-629P16.1, LRRC3C, SLC29A4P1, AL356806.3, FAM25BP, OR2AG2, SLC5A11, RABGEF1, ZNRF4, SRRM4, RP11-388E23.3, OR6L1P, OTP, RP11-535I24.2, ATP6V1E1P1, ADGRB2, RAB6B, SPATA31F3, RUNDC3B, SLC25A5P9, OR7H1P, MAPKAPK5P1,
NYNRIN, RPN1, RP11-374M1.10, RP11-336N8.2, RPSAP65, GS1-388B5.3, SCRT1, OR7E19P, TNFRSF8, PPP2R2B, C11orf87, RP11-767C4.1, DPF1, SOX3, OR8D2, KIR2DS4, MBL3P, TNP2, CTD-2021A8.2, SLX9P3, OR14K1, TRBV10-3, CTD-2571E19.3, OR7E154P, MAGEE2,
KIF4B, NKX6-1, RP11-203F10.1, DNAH17, OR9Q2, APOBR, ESPNL, CTD-2195M18.2, CD40, RP11-340I6.5, SLC6A2, RP11-415K20.1, SAGE3P, TARS2P1, TRBV20OR9-2, FTLP4, RPS17P8, RPL12P43, YPEL4, EGLN1P1, CYP11B2, RP11-146D12.5, RP11-561N12.5, ZSCAN1, SLC25A47P1,
RP11-364M6.1, BSN, QRFP, CDV3P1, CTD-2026D23.1, OR51V1, RPL23AP72, RP11-1166P10.6, AC012354.8, GAST, DKKL1P1, KASH5, SIGLEC20P, IGHV1-24, PAICSP3, OR8R1P, CDRT15, PRPF40B, CICP11, WAS, TRIM60P19, RP11-402P6.15, GPR148, NTRK1, PHKG1P2,
SLC22A25, RP4-756H11.4, DGKG, MAFA, RPL35AP35, DBX1, ASMT, RP11-77O7.1, PROK1, FAM153CP, DMRTC1B, CHCT1, BHLHE23, RP11-555K2.2, ALG1L12P, GSG1L, LUZP2, ABC12-47964100C23.1, NXF2B, RP1-319M7.2, TEX26, ARF1P3, RPL23AP41, RP11-814E24.3, RP1-95L4.4,
USP17L5, HNRNPDLP4, RP4-593M8.1, SIGLEC1, GPC5, RPS2P1, RPL23AP12, OR2Y1, TRBV11-3, RP11-344N17.12, RP11-613E4.4, DOCK11P1, RP11-478C1.8, SYT2, CTD-2587H24.1, ABCC6P2, RP11-730A19.5, VPS37D, FAM166AP10, MTCO1P31, ATP5MC2P1, TPT1P8, TBX4, NTN1, RCC2P4,
GARIN5B, SOBP, TEX13D, HRK, TMEM179, RP11-219H23.2, AOC4P, BHLHE22, RP11-568K15.2, ERP29P1, HGH1, SOX8, R3HDM2P2, RP11-740N7.4, RP11-497H16.7, ABHD17AP9, RP11-639F1.3, RP11-385J1.3, HMGB3P23, OR8A1, ALX1, CCDC63, AC118758.1, PCMTD1P2, PRDM10
